GO term: regulation of cilium beat frequency involved in ciliary motility
Species: Mus musculus
Database: Gene Ontology annotations
Description: Any process that modulates the frequency of cilium beating involved in ciliary motility.
Identifier: GO:0060296
Parent terms: is a regulation of cilium beat frequency; is a regulation of cilium movement involved in cell motility; is a regulation of biological quality
Aspect: biological process
Evidence codes: IBA biological aspect of ancestor; IDA direct assay; IEA electronic annotation; IMP mutant phenotype; ISO sequence orthology; ISS sequence or structural similarity

Genes annotated directly (9):
- Cfap45 (cilia and flagella associated protein 45): acts upstream of or within, IMP (occurs in spermatozoon) PMID:33139725
- Ttll6 (tubulin tyrosine ligase-like family, member 6): involved in, IDA PMID:23897886
- Mkks (McKusick-Kaufman syndrome): involved in, IMP PMID:18299575
- Bbs1 (Bardet-Biedl syndrome 1): involved in, IMP PMID:18299575
- Bbs2 (Bardet-Biedl syndrome 2): involved in, IMP PMID:18299575
- Bbs4 (Bardet-Biedl syndrome 4): involved in, IMP PMID:18299575
- Catsper1 (cation channel, sperm associated 1): acts upstream of or within, IMP (occurs in sperm) PMID:14657352 | involved in, IBA
- Cfap20 (cilia and flagella associated protein 20): involved in, ISS; IEA; ISO
- Gas2l2 (growth arrest-specific 2 like 2): involved in, IMP PMID:30665704; IEA; ISO
